axonogenesis (GO:0007409)
Danio rerio, FishEnrichr library GO Biological Process GeneRIF Predicted zscore

Set type: genes predicted for the term from their co-expression with genes already linked to it

Genes (119):
actl6a akap12b alcamb anln apela asb11 aspm atp2b1a aurka avd brd2a ccnd1 ccne1 cdc25b cdh1 cdk2 cdt1 cenpw cfdp1 chd7 chd8 cnot8 ctcf ctnna1 ddx27
ddx39ab ddx46 desi2 dkc1 dtl dvl2 egr2b eif4ebp3l elavl1a epb41l5 esco2 etv4 ezh2 fbl fermt2 fgfr1a foxh1 foxi1 galnt3 gdf3 gdf9 gna13b gspt1l hcfc1a hdac1
her5 her7 id1 irag2 itga5 kri1 larp7 lbr lepr lpar2b mapk14a mdm2 med24 metap2b mych nanog ncapd2 ncaph ndel1b ninl nipblb nolc1 nsmaf nucleolin pak4
pcna pias4a pip5k1aa plrg1 pou5f3 prmt6 prpf8 prps1a rac1a racgap1 rarab ror2 ruvbl1 ryk sae1 sall4 sass6 slc43a1a smad5 smarca4a smarcc1a snai1a snu13b snw1 sox11b
sox19a sox3 ssrp1a stm tbp tbx16 tdgf1 tmprss4a tnpo2a tor1 ttk uhrf1 unga utp25 utp4 vangl2 vox vrtn znf574
